acyltransferase activity, acyl groups converted into alkyl on transfer
Pseudomonas aeruginosa PAO1, Gene Ontology annotations

Catalysis of the transfer of an acyl group from one compound (donor) to another (acceptor), with the acyl group being converted into alkyl on transfer.

Identifier: GO:0046912
Synonyms: acyltransferase, acyl groups converted into alkyl on transfer; transferase activity, transferring acyl groups, acyl groups converted into alkyl on transfer
Parent terms: is a acyltransferase activity
Child terms with annotated genes: 2-isopropylmalate synthase activity (2); malate synthase activity (1); citrate synthase activity (2); 2-methylcitrate synthase activity (1)
Aspect: molecular function
Evidence codes: IEA electronic annotation

Genes annotated directly: enables, IEA (4):
- prpC (methylcitrate synthase)
- PA1217 (2-isopropylmalate synthase)
- gltA (citrate synthase)
- leuA (2-isopropylmalate synthase)

Further genes annotated to more specific terms (1):
glcB
